Gene list: Ilv High Endothelial Venule Endothelium (id:264)
Species: Homo sapiens
Database: Enrichr library HuBMAP ASCT plus B augmented w RNAseq Coexpression
Set type: marker genes of a cell type
Resource: https://hubmapconsortium.github.io/ccf-asct-reporter/

Genes (95):
- MED16 (mediator complex subunit 16)
- ARHGAP33 (Rho GTPase activating protein 33)
- SIRT6 (sirtuin 6)
- BBC3 (BCL2 binding component 3)
- ADAT3 (adenosine deaminase tRNA specific 3)
- PRR7 (proline rich 7, synaptic)
- RHOT2 (ras homolog family member T2)
- SCAF1 (SR-related CTD associated factor 1)
- CCDC85B (coiled-coil domain containing 85B)
- ABHD17A (abhydrolase domain containing 17A, depalmitoylase)
- NICOL1 (NELL2 interacting cell ontogeny regulator 1)
- ABHD16B (abhydrolase domain containing 16B)
- MEF2B (myocyte enhancer factor 2B)
- CCR10 (C-C motif chemokine receptor 10)
- SF3A2 (splicing factor 3a subunit 2)
- KLF16 (KLF transcription factor 16)
- STK11 (serine/threonine kinase 11)
- RFNG (RFNG O-fucosylpeptide 3-beta-N-acetylglucosaminyltransferase)
- KLHL17 (kelch like family member 17)
- ACAP3 (ArfGAP with coiled-coil, ankyrin repeat and PH domains 3)
- ZFTRAF1 (zinc finger TRAF-type and ring finger containing 1)
- ZNF580 (zinc finger protein 580)
- SH2B1 (SH2B adaptor protein 1)
- BRICD5 (BRICHOS domain containing 5)
- ZNF213 (zinc finger protein 213)
- CDC34 (cell division cycle 34, ubiquitin conjugating enzyme)
- PIAS4 (protein inhibitor of activated STAT 4)
- PIDD1 (p53-induced death domain protein 1)
- MAZ (MYC associated zinc finger protein)
- GPR137 (G protein-coupled receptor 137)
- WFIKKN1 (WAP, follistatin/kazal, immunoglobulin, kunitz and netrin domain containing 1)
- PTOV1 (PTOV1 extended AT-hook containing adaptor protein)
- RNF126 (ring finger protein 126)
- RFX1 (regulatory factor X1)
- EPN1 (epsin 1)
- MAP2K2 (mitogen-activated protein kinase kinase 2)
- SSBP4 (single stranded DNA binding protein 4)
- ZBTB45 (zinc finger and BTB domain containing 45)
- INAFM1 (InaF motif containing 1)
- RNF208 (ring finger protein 208)
- AKT1S1 (AKT1 substrate 1)
- PNPLA2 (patatin like domain 2, triacylglycerol lipase)
- TMEM259 (transmembrane protein 259)
- CTU1 (cytosolic thiouridylase subunit 1)
- SCAND1 (SCAN domain containing 1)
- RHBDL1 (rhomboid like 1)
- KMT5C (lysine methyltransferase 5C)
- WBP2 (WW domain binding protein 2)
- ATP6V0C (ATPase H+ transporting V0 subunit c)
- PIN1 (peptidylprolyl cis/trans isomerase, NIMA-interacting 1)
- UCN (urocortin)
- SPHK2 (sphingosine kinase 2)
- FAAP20 (FA core complex associated protein 20)
- PCSK4 (proprotein convertase subtilisin/kexin type 4)
- CNOT3 (CCR4-NOT transcription complex subunit 3)
- TMEM240 (transmembrane protein 240)
- VPS9D1 (VPS9 domain containing 1)
- CC2D1A (coiled-coil and C2 domain containing 1A)
- DOHH (deoxyhypusine hydroxylase)
- ZNF444 (zinc finger protein 444)
- ZNF775 (zinc finger protein 775)
- TMUB1 (transmembrane and ubiquitin like domain containing 1)
- ULK1 (unc-51 like autophagy activating kinase 1)
- MAPK3 (mitogen-activated protein kinase 3)
- MYPOP (Myb related transcription factor, partner of profilin)
- UBALD1 (UBA like domain containing 1)
- MADCAM1 (mucosal vascular addressin cell adhesion molecule 1)
- HDAC10 (histone deacetylase 10)
- ZNF579 (zinc finger protein 579)
- TPRN (taperin)
- ABHD8 (abhydrolase domain containing 8)
- ZNF837 (zinc finger protein 837)
- ZFPM1 (zinc finger protein, FOG family member 1)
- SCNN1D (sodium channel epithelial 1 subunit delta)
- PRR14 (proline rich 14)
- CSNK1G2 (casein kinase 1 gamma 2)
- MAP1S (microtubule associated protein 1S)
- GLI4 (GLI family zinc finger 4)
- HSD17B1P1 (hydroxysteroid 17-beta dehydrogenase 1 pseudogene 1)
- FKBP8 (FKBP prolyl isomerase 8)
- GSK3A (glycogen synthase kinase 3 alpha)
- BTBD2 (BTB domain containing 2)
- MED25 (mediator complex subunit 25)
- ZNF865 (zinc finger protein 865)
- SPPL2B (signal peptide peptidase like 2B)
- REXO1 (RNA exonuclease 1 homolog)
- FRS3 (fibroblast growth factor receptor substrate 3)
- FBXL15 (F-box and leucine rich repeat protein 15)
- MIB2 (MIB E3 ubiquitin protein ligase 2)
- SPATA2L (spermatogenesis associated 2 like)
- RAB11B (RAB11B, member RAS oncogene family)
- USF2 (upstream transcription factor 2, c-fos interacting)
- FBRSL1 (fibrosin like 1)
- CPTP (ceramide-1-phosphate transfer protein)
- MAP2K7 (mitogen-activated protein kinase kinase 7)
